increased percent body fat/body weight
Mus musculus, Mouse Genome Informatics, Mammalian Phenotype annotations of single-gene genotypes

more fat, relative to controls, expressed as a percentage of total body weight

Identifier: MP:0005458
Synonyms: increased percent body fat; increased percentage body fat
Parent terms: is a abnormal percent body fat/body weight

Genes whose perturbation gives this phenotype (80):
- a (nonagouti): A<y>/A PMID:18172198
- Adipoq (adiponectin, C1Q and collagen domain containing): Adipoq<tm1Far>/Adipoq<tm1Far> PMID:16595853
- Adipor1 (adiponectin receptor 1): Adipor1<tm1Dgen>/Adipor1<tm1Dgen> PMID:17327425
- Adra1b (adrenergic receptor, alpha 1b): Adra1b<tm1Cta>/Adra1b<tm1Cta> PMID:14581480
- Adrb3 (adrenergic receptor, beta 3): Adrb3<tm1Jpg>/Adrb3<tm1Jpg> PMID:9276726
- Alkbh7 (alkB homolog 7): Alkbh7<tm1.1Klng>/Alkbh7<tm1.1Klng> PMID:23572141
- Ar (androgen receptor): Ar<tm3(AR)Dmr>/Y PMID:16601069; Ar<tm1(AR)Dmr>/Y PMID:16601069
- Arl6 (ADP-ribosylation factor-like 6): Arl6<tm2Vcs>/Arl6<tm2Vcs> PMID:22139371
- Asnsd1 (asparagine synthetase domain containing 1): Asnsd1<Gt(OST460318)Lex>/Asnsd1<Gt(OST460318)Lex> PMID:32638637
- Brs3 (bombesin-like receptor 3): Brs3<tm1Lex>/Brs3<tm1Lex> PMID:18719666
- Bsx (brain specific homeobox): Bsx<tm1Tre>/Bsx<tm1Tre> PMID:17550780
- C1qtnf9 (C1q and tumor necrosis factor related protein 9): C1qtnf9<tm1(KOMP)Vlcg>/C1qtnf9<tm1(KOMP)Vlcg> PMID:24473438
- Camk2b (calcium/calmodulin-dependent protein kinase II, beta): Camk2b<tm1.1Ics>/Camk2b<tm1.1Ics> PMID:25127391; Camk2b<tm1.1Ics>/Camk2b<+> PMID:25127391
- Camkk2 (calcium/calmodulin-dependent protein kinase kinase 2, beta): Camkk2<tm1.1Arm>/Camkk2<tm1.1Arm> PMID:18460329
- Ccl2 (C-C motif chemokine ligand 2): Ccl2<tm1Rol>/Ccl2<tm1Rol> PMID:17473219
- Cep19 (centrosomal protein 19): Cep19<tm1.1Jmgi>/Cep19<tm1.1Jmgi> PMID:24268657; Cep19<tm2.1Jmgi>/Cep19<tm2.1Jmgi> PMID:24268657
- Clock (clock circadian regulator): Clock<m1Jt>/Clock<m1Jt> PMID:15845877
- Col2a1 (collagen, type II, alpha 1): Col2a1<M2J>/Col2a1<+>
- Ddi2 (DNA-damage inducible protein 2): Rsc1a1<tm1Koep>/Rsc1a1<tm1Koep> PMID:15601832
- Dgki (diacylglycerol kinase, iota): Dgki<em1(IMPC)Wtsi>/Dgki<em1(IMPC)Wtsi> PMID:32492392
- Drd3 (dopamine receptor D3): Drd3<tm1Stl>/Drd3<tm1Stl> PMID:15084447
- Enho (energy homeostasis associated): Enho<tm1.1Butl>/Enho<tm1.1Butl> PMID:22318315; Enho<tm1.1Butl>/Enho<+> PMID:22318315
- Foxo1 (forkhead box O1): Foxo1<tm2.1Dac>/Foxo1<tm2.1Dac> PMID:22055502
- Ghr (growth hormone receptor): Ghr<tm1Jjk>/Ghr<tm1Jjk> PMID:15231300; Ghr<tm1.1Jero>/Ghr<tm1.1Jero> PMID:19884384
- Gm26330 (predicted gene, 26330): Gm26330<em1Liuq>/Gm26330<em1Liuq> PMID:37329887
- Gpm6a (glycoprotein m6a): Gpm6a<tm1Lex>/Gpm6a<tm1Lex>
- Gpr12 (G-protein coupled receptor 12): Gpr12<tm1Dgen>/Gpr12<tm1Dgen> PMID:16887097
- Gpr37 (G protein-coupled receptor 37): Gpr37<tm1Dgen>/Gpr37<tm1Dgen>
- Gpr39 (G protein-coupled receptor 39): Gpr39<tm1Lex>/Gpr39<tm1Lex> PMID:17030183
- Grm8 (glutamate receptor, metabotropic 8): Grm8<tm1Duv>/Grm8<tm1Duv> PMID:16045496
- hlb124: hlb124/?
- Hlb125: Hlb125/?
- Hlb131: Hlb131/?
- Hlb132: Hlb132/?
- Hlb147: Hlb147/?
- Hlb163: Hlb163/?
- Hlb181: Hlb181/?
- Hlb197: Hlb197/?
- Hlb199: Hlb199/?
- Hlb228: Hlb228/?
- Hlb230: Hlb230/?
- hlb349A: hlb349A/hlb349A
- Hlb44: Hlb44/?
- hlb52: hlb52/?; hlb52/hlb52
- hlb541: hlb541/?
- hlb575: hlb575/hlb575
- hlb579: hlb579/?
- hlb583: hlb583/?
- Hlb80: Hlb80/?
- Hlb81: Hlb81/?
- Hlb93: Hlb93/?
- Htr2c (5-hydroxytryptamine (serotonin) receptor 2C): Htr2c<tm1Jke>/Y PMID:19038216
- Il18 (interleukin 18): Il18<tm1Aki>/Il18<tm1Aki> PMID:17578927
- Il1r1 (interleukin 1 receptor, type I): Il1r1<tm1Imx>/Il1r1<tm1Imx> PMID:16644674
- Kdm3a (lysine (K)-specific demethylase 3A): Kdm3a<tm1.1Yzha>/Kdm3a<tm1.1Yzha> PMID:19194461
- Ksr2 (kinase suppressor of ras 2): Ksr2<tm1Lex>/Ksr2<tm1Lex> PMID:18719666; Ksr2<tm2.1Lex>/Ksr2<tm2.1Lex> PMID:21127480
- Ldlr (low density lipoprotein receptor): Ldlr<tm1Her>/Ldlr<tm1Her> PMID:17960025
- Lep (leptin): Lep<ob>/Lep<ob> PMID:25144618; Lep<ob>/Lep<ob> PMID:17550780; Lep<ob>/Lep<ob> PMID:17465682
- Lepr (leptin receptor): Lepr<db-5J>/Lepr<db-5J> PMID:16123339; Lepr<db>/Lepr<db> PMID:19015522; Lepr<tm1Yli>/Lepr<tm1Yli> PMID:19015522; 5 more
- Lrrn3 (leucine rich repeat protein 3, neuronal): Lrrn3<tm1Lex>/Lrrn3<tm1Lex>
- Mc3r (melanocortin 3 receptor): Mc3r<tm1Lex>/Mc3r<tm1Lex> PMID:18719666
- Mc4r (melanocortin 4 receptor): Mc4r<Glu3>/Mc4r<Glu3> PMID:17143585; Mc4r<tm1Lex>/Mc4r<tm1Lex> PMID:18719666
- Mmp14 (matrix metallopeptidase 14 (membrane-inserted)): Mmp14<sabe>/Mmp14<sabe>
- Mrap2 (melanocortin 2 receptor accessory protein 2): Mrap2<tm1.1Maj>/Mrap2<tm1.1Maj> PMID:23869016
- Ncor2 (nuclear receptor co-repressor 2): Ncor2<tm1Rev>/Ncor2<tm1Rev> PMID:19066220
- Nhlh2 (nescient helix loop helix 2): Nhlh2<tm1Irk>/Nhlh2<tm1Irk> PMID:12419415; Nhlh2<tm1Irk>/Nhlh2<+> PMID:12419415
- Npy1r (neuropeptide Y receptor Y1): Npy1r<tm1Tped>/Npy1r<tm1Tped> PMID:11287097
- Oprm1 (opioid receptor, mu 1): Oprm1<tm1Jep>/Oprm1<tm1Jep> PMID:19221053
- Pgap4 (post-GPI attachment to proteins GalNAc transferase 4): Pgap4<em1Osbir>/Pgap4<em1Osbir> PMID:35151686
- Ppargc1a (peroxisome proliferative activated receptor, gamma, coactivator 1 alpha): Ppargc1a<tm1Dpk>/Ppargc1a<tm1Dpk> PMID:15760270
- Prep (prolyl endopeptidase): Prep<Gt(RRM213)Byg>/Prep<+> PMID:19564876
- Prlhr (prolactin releasing hormone receptor): Prlhr<tm1Dgen>/Prlhr<tm1Dgen> PMID:17904108
- Pyy (peptide YY): Pyy<tm1Mws>/Pyy<tm1Mws> PMID:17920065
- Rdh1 (retinol dehydrogenase 1 (all trans)): Rdh1<tm1.1Jln>/Rdh1<tm1.1Jln> PMID:17435174
- Retsat (retinol saturase (all trans retinol 13,14 reductase)): Retsat<tm1Kpal>/Retsat<tm1Kpal> PMID:19940255
- Sat1 (spermidine/spermine N1-acetyl transferase 1): Sat1<tm1Alh>/Sat1<tm1Alh> PMID:17189273
- Terf2ip (telomeric repeat binding factor 2, interacting protein): Terf2ip<tm1.2Tdl>/Terf2ip<tm1.2Tdl> PMID:23791522
- Tsn (translin): Tsn<Gt(OST63223)Lex>/Tsn<Gt(OST63223)Lex> PMID:12944470
- Wdr11 (WD repeat domain 11): Wdr11<Gt(Ayu21-KBW205)Imeg>/Wdr11<+> PMID:29263200
- Zeb1 (zinc finger E-box binding homeobox 1): Zeb1<Tw>/Zeb1<+> PMID:21980308; Zeb1<tm1.1Ajg>/Zeb1<tm2.1Ajg> PMID:21980308
